# shortened ST segment

Organism: Mus musculus
Source: Mouse Genome Informatics, Mammalian Phenotype annotations of single-gene genotypes

reduction in the length of time between the end of S-wave and the beginning of T-wave; reflects the amount of time the ventricles remain electrically depolarized

Genes whose perturbation gives this phenotype (16):
- Cldn19 (claudin 19): Cldn19<tm1.1(KOMP)Vlcg>/Cldn19<tm1.1(KOMP)Vlcg>
- Dnajc5b (DnaJ heat shock protein family (Hsp40) member C5 beta): Dnajc5b<tm1b(EUCOMM)Hmgu>/Dnajc5b<tm1b(EUCOMM)Hmgu>
- Ebf2 (early B cell factor 2): Ebf2<em1(IMPC)Mbp>/Ebf2<+>
- Fsd2 (fibronectin type III and SPRY domain containing 2): Fsd2<em1(IMPC)Mbp>/Fsd2<em1(IMPC)Mbp>
- Gnb2 (guanine nucleotide binding protein (G protein), beta 2): Gnb2<em1(IMPC)J>/Gnb2<em1(IMPC)J>
- Igfbp3 (insulin-like growth factor binding protein 3): Igfbp3<tm1b(KOMP)Wtsi>/Igfbp3<tm1b(KOMP)Wtsi>
- Nkx2-5 (NK2 homeobox 5): Nkx2-5<tm2.1Mwc>/Nkx2-5<+> PMID:28352650; Nkx2-5<tm3.1Mwc>/Nkx2-5<+> PMID:28352650
- Pcdh18 (protocadherin 18): Pcdh18<tm1.1(KOMP)Vlcg>/Pcdh18<tm1.1(KOMP)Vlcg>
- Pitx3 (paired-like homeodomain transcription factor 3): Pitx3<tm1.1(KOMP)Vlcg>/Pitx3<tm1.1(KOMP)Vlcg>
- Ppp2r5c (protein phosphatase 2, regulatory subunit B', gamma): Ppp2r5c<em1(IMPC)Mbp>/Ppp2r5c<em1(IMPC)Mbp>
- Rnf10 (ring finger protein 10): Rnf10<tm1b(KOMP)Wtsi>/Rnf10<tm1b(KOMP)Wtsi>
- Rrad (Ras-related associated with diabetes): Rrad<tm1.1(KOMP)Vlcg>/Rrad<tm1.1(KOMP)Vlcg>
- Sorbs2 (sorbin and SH3 domain containing 2): Sorbs2<tm1.1(KOMP)Mbp>/Sorbs2<tm1.1(KOMP)Mbp>
- Tmem256 (transmembrane protein 256): Tmem256<tm1.1(KOMP)Vlcg>/Tmem256<tm1.1(KOMP)Vlcg>
- Vsig8 (V-set and immunoglobulin domain containing 8): Vsig8<tm1.1(KOMP)Mbp>/Vsig8<tm1.1(KOMP)Mbp>
- Zfp395 (zinc finger protein 395): Zfp395<tm1b(EUCOMM)Wtsi>/Zfp395<tm1b(EUCOMM)Wtsi>

Identifier: MP:0010571
Synonyms: decreased ST segment; reduced ST segment
Parent terms: is a abnormal ST segment duration
